Organism: Homo sapiens
Source: Enrichr library ARCHS4 TFs Coexp
Set type: genes whose expression correlates most with the named gene across public RNA-seq samples
Resource: http://amp.pharm.mssm.edu/archs4

Genes (298):
AASS, ACVR1C, ACVR2A, ADGRB3, AEBP2, AKAIN1, AMER2, ANK2, ANKRD20A19P, ANKRD26P3, ANKS1B, APC, ASB4, ATL1, ATP1B1, ATRX, BAG4, BEND6, BP-21201H5.1, BTF3L4, C11orf87, C2orf68, C2orf80, C3orf70, C6orf62,
C9orf72, CACNB4, CACUL1, CADM1, CADM2, CADPS, CALM2, CAP2, CAPZA2, CARMIL1, CASP2, CBR4, CBX5, CCSAP, CDC42BPA, CEP15, CHN1, CNKSR2, CNOT9, CNTN1, CPE, CPEB4, CREG2, CSNK1A1, CSRNP3,
CTD-2266L18.1, CTD-2554C21.2, CTTNBP2, CXADR, DAAM1, DCLRE1C, DGKB, DLGAP2, DNAJC3, DPP10, DPYSL2, DYNAP, DZIP3, EDIL3, EFNA5, EGR1, EIF4E, EPHA7, ERO1B, ETFRF1, ETNK1, FAM110B, FAM76A, FGF12, FGF14,
FNIP1, FOXG1, FRMPD4, FRRS1L, FSD1L, FUT9, GABRA4, GABRA5, GABRB3, GABRG2, GDAP1, GLRB, GPM6B, GPR12, GPR137C, GPR158, GPR22, GPRASP3, GRIA2, GRIA3, GRIN2A, GRM5, HMGCLL1, HNRNPH1, IGSF11,
INS, INSR, ITGB8, JAKMIP2, KCNC2, KCNQ3, KCNT2, KCNV1, KCTD16, KCTD4, KIF21A, KIF3A, KLHL2, KLHL28, KRT222, LCLAT1, LDHAL6CP, LGI1, LIMCH1, LIN7C, LLNLF-187D8.1, LMO3, LRRC7, LRRTM3, LRRTM4,
LYSMD1, MAGI2, MAP1B, MAP2, MAPK1IP1L, MARCHF6, MARCKS, MICU3, MIER1, MORF4L1, MPPED2, MRLN, MYEF2, NALCN, NAPG, NBEA, NCAM2, NDUFA5, NECAB1, NFIA, NFIB, NHSL1, NLGN1, NOL4, NRCAM,
NRXN1, NTRK3, NUDT3, OXR1, PABPC1P11, PAFAH1B2, PALS2, PCDH20, PCLO, PCMTD1, PCMTD2, PDS5B, PDYN, PFKFB2, PFN2, PHYHIPL, PJA2, PLCB1, PLPPR4, PLPPR5, PON2, PPFIA2, PPM1E, PPP1CB, PPP1R9A,
PPP2R2B, PREPL, PRKACB, PRPF39, PTBP2, PTEN, PTER, PTPN4, PTPRD, PTPRG, PTPRZ1, RAB18, RAB3C, RAD52, RAP1GDS1, RB1CC1, REEP3, REV3L, RFTN2, RFX3, RGS7BP, RIMKLB, RIN2, RO60, ROBO2,
RP11-460G11.2, RP11-490K7.4, RP11-568K15.1, RP4-635E18.9, RP4-669P10.19, RUFY2, RUFY3, RUNX1T1, SAMD12, SAMD8, SAR1A, SAR1B, SCG3, SCG5, SCHIP1, SCN1A, SCN2A, SCOC, SCRN3, SDCBP, SEC22B, SEMA5A, SEPTIN7, SERINC1, SETBP1,
SEZ6L, SGCB, SGCE, SGIP1, SKA2, SKP1, SLC1A3, SLC24A2, SLC2A13, SLC35F1, SLC35G2, SLC39A10, SLC4A10, SLC9A6, SLITRK2, SLX4IP, SMU1, SNAP91, SNRPGP10, SNTG1, SOX11, SOX4, SPAG16, SRGAP2B, SRGAP2C,
SRP9, SRSF3, SRSF6, SSBP2, STRN3, SUGT1, SYNPR, SYT1, SYT11, SYT16, TBC1D24, TBL1XR1, TCF4, THAP5, TIAL1, TLK1, TMED4, TMEM215, TMEM263, TMEM33, TOR1AIP2, TP53BP1, TRA2A, TRIM2, TRIM9,
TSC22D2, TSPAN7, TSPYL1, TTC3, TTLL7, UBA6, UBE2W, UBE4A, WDR17, WSB1, WSB2, WTAP, YWHAE, ZBTB41, ZDHHC2, ZNF233, ZNF271P, ZNF284, ZNF429, ZNF451, ZNF483, ZNF568, ZNF91

Gene set: FAM171B human tf ARCHS4 coexpression
